# Capzb

Organism: Mus musculus
Source: miEAA, miRTarBase mature

microRNAs (2):
mmu-miR-1843a-5p, mmu-miR-764-3p
